Organism: Caenorhabditis elegans
Source: Alliance of Genome Resources disease annotations
Evidence codes: IEA electronic annotation

Associated genes (1):
- algn-7 (UDP-N-acetylglucosamine--dolichyl-phosphate N-acetylglucosaminephosphotransferase): implicated via orthology, IEA based on Alg7 (Dme), DPAGT1 (Hsa)

Disease: congenital disorder of glycosylation Ij
A congenital disorder of glycosylation I that is characterized by hypotonia, intractable seizures, developmental delay, microcephaly and severe fetal hypokinesia and has material basis in homozygous or compound heterozygous mutation in the DPAGT1 gene, which encodes UDP-GlcNAc:dolichyl-phosphate N-acetylglucosamine phosphotransferase, on chromosome 11q23.
Identifier: DOID:0080562
Synonyms: CDG1J; CDG Ij; CDGIj; congenital disorder of glycosylation 1j; congenital disorder of glycosylation type 1J; congenital disorder of glycosylation, type IJ
Parent terms: is a congenital disorder of glycosylation type I; is a autosomal recessive disease
